Organism: Saccharomyces cerevisiae S288C
Source: Alliance of Genome Resources disease annotations
Evidence codes: IEA electronic annotation

Associated genes (2):
- GPA2 (guanine nucleotide-binding protein subunit alpha): implicated via orthology, IEA based on GNAT1 (Hsa)
- GPA1 (guanine nucleotide-binding protein subunit alpha): implicated via orthology, IEA based on GNAT1 (Hsa)

Disease: congenital stationary night blindness 1G
A congenital stationary night blindness characterized by autosomal recessive inheritance that has material basis in homozygous mutation in the GNAT1 gene on chromosome 3p21.
Identifier: DOID:0110714
Synonyms: congenital stationary night blindness type 1G; CSNB1G
Parent terms: is a congenital stationary night blindness; is a autosomal recessive disease
